Disease: craniometaphyseal dysplasia, autosomal recessive
Species: Homo sapiens
Database: GenCC gene-disease validity submissions
Identifier: MONDO:0009035

Genes (1):
- GJA1 (gap junction protein alpha 1): limited (autosomal recessive, Ambry Genetics); limited (unknown, Labcorp Genetics (formerly Invitae)) PMID:282850 PMID:23951358
